neurodevelopmental disorder with microcephaly, cataracts, and renal abnormalities
Danio rerio, Alliance of Genome Resources disease annotations

An autosomal recessive intellectual developmental disorder that is characterized by global developmental delay, microcephaly, cataracts, and renal abnormalities and that has material basis in homozygous mutation of the GEMIN4 gene on chromosome 17p13.

Identifier: DOID:0081263
Synonyms: GEMIN4-RELATED CONDITION; NEDMCR; NEDMCR syndrome
Parent terms: is a autosomal recessive intellectual developmental disorder; is a microcephaly; is a kidney disease; is a cataract
Evidence codes: IEA electronic annotation

Associated genes (1):
- gemin4 (gem nuclear organelle associated protein 4): implicated via orthology, IEA based on GEMIN4 (Hsa)
